Red blood cell (erythrocyte), Blood
Homo sapiens, CellMarker 2.0

Cell Ontology: CL:0000232
Papers: Distinct routes of lineage development reshape the human blood hierarchy across ontogeny. Science (New York, N.Y.) 2015 (PMID 26541609) | Gene-centric functional dissection of human genetic variation uncovers regulators of hematopoiesis. eLife 2019 (PMID 31070582) | Red blood cell tension protects against severe malaria in the Dantu blood group. Nature 2020 (PMID 32939086) | No detectable alloreactive transcriptional responses under standard sample preparation conditions during donor-multiplexed single-cell RNA sequencing of peripheral blood mononuclear cells. BMC biology 2021 (PMID 33472616) | The red blood cell as a novel regulator of human B-cell activation. Immunology 2021 (PMID 33728669) | Single-cell RNA sequencing of peripheral blood mononuclear cells from acute Kawasaki disease patients. Nature communications 2021 (PMID 34521850) | Single-cell transcriptomic landscape of human blood cell. National science review 2020 (PMID 34691592) | Extracellular vesicles as a source of prostate cancer biomarkers in liquid biopsies: a decade of research. British journal of cancer 2021 (PMID 34811504)
Tissue: Blood
Condition: normal

Marker genes (10):
- ALAS2 (5'-aminolevulinate synthase 2): experiment (PMID 34815405)
- CD24 (CD24 molecule): company (PMID )
- GYPA (glycophorin A (MNS blood group)): experiment (PMID 31070582)
- HBB (hemoglobin subunit beta): experiment (PMID 33472616, 34521850, 35027754)
- ITGA4 (integrin subunit alpha 4): reported as CD49D; experiment (PMID 31070582)
- PTPRC (protein tyrosine phosphatase receptor type C): reported as CD45; company (PMID )
- SHMT2 (serine hydroxymethyltransferase 2): single-cell sequencing (PMID 26541609)
- SPI1 (Spi-1 proto-oncogene): experiment (PMID 34691592)
- Ter119: company (PMID )
- TFRC (transferrin receptor): reported as CD71; experiment (PMID 31070582, 32939086)
